# GO0005544 calcium dependent phospholipid binding

Organism: Homo sapiens
Source: miEAA, miRWalk GO mature

microRNAs (36):
hsa-let-7b-5p, hsa-let-7d-5p, hsa-miR-1-3p, hsa-miR-10a-5p, hsa-miR-10b-5p, hsa-miR-122-5p, hsa-miR-1229-3p, hsa-miR-124-3p, hsa-miR-125b-2-3p, hsa-miR-128-3p, hsa-miR-1301-3p, hsa-miR-132-3p, hsa-miR-133b, hsa-miR-146b-5p, hsa-miR-155-5p, hsa-miR-16-5p, hsa-miR-196a-5p, hsa-miR-25-3p, hsa-miR-26b-5p, hsa-miR-30a-5p, hsa-miR-320a-3p, hsa-miR-324-3p, hsa-miR-324-5p, hsa-miR-330-5p, hsa-miR-335-5p,
hsa-miR-338-3p, hsa-miR-34a-5p, hsa-miR-378a-3p, hsa-miR-449c-5p, hsa-miR-484, hsa-miR-500a-5p, hsa-miR-532-5p, hsa-miR-7-5p, hsa-miR-769-3p, hsa-miR-877-3p, hsa-miR-92a-3p
